Organism: Homo sapiens
Source: MSigDB 2026.2.Hs, KEGG MEDICUS pathways

Members (36):
NLGN3, SLITRK5, SLITRK2, PTPRS, SDC1, PPFIA2, IL1RAP, HSPG2, GPC3, SDC4, SLITRK6, GPC1, PTPRD, LRRC4B, PTPRF, GPC6, SLITRK1, SDC3, COL15A1, IL1RAPL1, GPC2, LRFN5, PPFIA3, COL18A1, CASK,
LRFN4, AGRN, CASKIN1, CASKIN2, GPC4, SLITRK4, GPC5, PPFIA1, TRIO, PPFIA4, SDC2

Set: KEGG_MEDICUS_REFERENCE_PTPRD_INTERACTIONS
Pathway Definition from KEGG: (HSPG,PTPRF/D/S,NGL3,SALM3/5,IL1RAPL1,IL1RAP,NLGN3,SLITRK) == PTPRD -> (PPFIA,CASKIN+CASK,TRIO). PTPRD interactions. Pathway ID: N01948. Pathway type: Reference. Pathway class: nt06546 IgSF CAM signaling.
Exact source: N01948
